# pyrimidine nucleotide-sugar transmembrane transport

Organism: Schizosaccharomyces pombe
Source: Gene Ontology annotations
Aspect: biological process
Evidence codes: IEA electronic annotation

The process in which a pyrimidine nucleotide-sugar is transported across a membrane. Pyrimidine nucleotide-sugars are pyrimidine nucleotides in glycosidic linkage with a monosaccharide or monosaccharide derivative.

Genes annotated directly (2):
- gms1 (Golgi UDP-galactose transmembrane transporter Gms1): involved in, IEA
- gms2 (NST UDP-galactose transporter): involved in, IEA

Further genes annotated to more specific terms (3):
pet3, yea4, hut1

Identifier: GO:0090481
Synonyms: pyrimidine nucleotide-sugar membrane transport
Parent terms: is a nucleotide-sugar transmembrane transport
Child terms with annotated genes: UDP-glucose transmembrane transport (2); UDP-xylose transmembrane transport (1); UDP-galactose transmembrane transport (3); UDP-N-acetylglucosamine transmembrane transport (1)
